Disease: Witteveen-Kolk syndrome
Species: Xenopus tropicalis
Database: Alliance of Genome Resources disease annotations
Description: An autosomal dominant intellectual developmental disorder characterized by distinctive facial features, microcephaly, short stature, and mildly impaired intellectual development with delayed cognitive and motor development and subtle anomalies on MRI-brain imaging that has material basis in heterozygous mutation in the SIN3A gene on chromosome 15q24.
Identifier: DOID:0070803
Synonyms: SIN3A-RELATED DISORDERS; WITKOS
Parent terms: is a autosomal dominant intellectual developmental disorder
Evidence codes: IEA electronic annotation

Associated genes (1):
- sin3a (SIN3 transcription regulator family member A): implicated via orthology, IEA based on SIN3A (Hsa)
